Organism: Canis lupus familiaris
Source: Gene Ontology annotations
Aspect: molecular function
Evidence codes: IEA electronic annotation

Genes annotated directly (2):
- FRS2 (fibroblast growth factor receptor substrate 2): enables, IEA
- PLCG1 (phospholipase C gamma 1): enables, IEA

GO term: neurotrophin TRKA receptor binding
Binding to a neurotrophin TRKA receptor.
Identifier: GO:0005168
Parent terms: is a neurotrophin TRK receptor binding
